GO term: regulation of keratinocyte differentiation
Species: Rattus norvegicus
Database: Gene Ontology annotations
Description: Any process that modulates the frequency, rate or extent of keratinocyte differentiation.
Identifier: GO:0045616
Parent terms: is a regulation of epidermal cell differentiation
Regulates: regulates keratinocyte differentiation
Child terms with annotated genes: negative regulation of keratinocyte differentiation (11); positive regulation of keratinocyte differentiation (24)
Aspect: biological process
Evidence codes: IEA electronic annotation; ISO sequence orthology; ISS sequence or structural similarity

Genes annotated directly (14):
- Abca12 (ATP binding cassette subfamily A member 12): involved in, IEA; ISO
- Cd109 (CD109 molecule): acts upstream of or within, ISO
- Erbin (erbb2 interacting protein): involved in, IEA; ISO
- Errfi1 (ERBB receptor feedback inhibitor 1): involved in, ISS; IEA; ISO
- Grhl1 (grainyhead-like transcription factor 1): acts upstream of or within, ISO
- Krt36 (keratin 36): involved in, ISO
- Krt84 (keratin 84): involved in, IEA; ISO
- Ovol2 (ovo-like zinc finger 2): involved in, IEA
- Ovol3 (ovo-like zinc finger 3): involved in, IEA
- Rock1 (Rho-associated coiled-coil containing protein kinase 1): involved in, ISO
- Rock2 (Rho-associated coiled-coil containing protein kinase 2): involved in, ISO
- Sgpp1 (sphingosine-1-phosphate phosphatase 1): involved in, ISS; ISO
- Zfp36 (zinc finger protein 36): involved in, ISS; ISO
- Zfp36l1 (zinc finger protein 36, C3H type-like 1): involved in, ISS; ISO

Further genes annotated to more specific terms (33):
- Sfn (stratifin)
- Krt15 (keratin 15)
- Reg3b (regenerating family member 3 beta)
- Shoc2 (SHOC2 leucine-rich repeat scaffold protein)
- Prkch (protein kinase C, eta)
- Cops3 (COP9 signalosome subunit 3)
- Foxc1 (forkhead box C1)
- Notch1 (notch receptor 1)
- Ncoa3 (nuclear receptor coactivator 3)
- Extl3 (exostosin-like glycosyltransferase 3)
- Reg3a (regenerating islet-derived 3 alpha)
- Reg3g (regenerating family member 3 gamma)
- Dsp (desmoplakin)
- Pkp1 (plakophilin 1)
- Alox15b (arachidonate 15-lipoxygenase, type B)
- Vdr (vitamin D receptor)
- Msx2 (msh homeobox 2)
- Dsg1 (desmoglein 1)
- Cyp27b1 (cytochrome P450, family 27, subfamily b, polypeptide 1)
- Tp63 (tumor protein p63)
- Mir125b2 (microRNA 125b-2)
- Krt14 (keratin 14)
- Hoxa7 (homeobox A7)
- Srsf6 (serine and arginine rich splicing factor 6)
- Etv4 (ETS variant transcription factor 4)
- Med1 (mediator complex subunit 1)
- Numa1 (nuclear mitotic apparatus protein 1)
- Sprr5 (small proline rich protein 5)
- Macroh2a1 (macroH2A.1 histone)
- Trim16 (tripartite motif-containing 16)
- Nme2 (NME/NM23 nucleoside diphosphate kinase 2)
- Macroh2a2 (macroH2A.2 histone)
- Mir125b1 (microRNA 125b-1)
